Organism: Homo sapiens
Source: GeneSigDB
Tissue: Lymphoma
Study organism: Human
Platform: affy_U133Plus2
Source paper: PMID 17304354, Table5s1

Genes (60):
COL12A1 WWTR1 DAB2 SPRED1 CCN1 NR2F2 FSTL1 FERMT2 SEPTIN10 NNMT C1QA TNS3 VCAM1 CD93 CALD1 LIFR SPARCL1 APOC1 SERPING1 C1S GASK1B LAMB1 CXCL12 RPE ADGRL4
TCIM TNC NFIB SASH1 IGFBP7 FN1 FBN1 COL4A1 SLC1A3 GABBR1 RND3 DEPP1 CFHR1 CDH11 RHOBTB3 COL4A2 COL3A1 C1R CAV2 CYBRD1 GJA1 IFI27 SPARC OSMR TNS1
FCHO2 TMEM47 COL1A2 PDGFRA A2M TJP1 ARHGAP29 YAP1 HNMT TPM1

Signature: Lymphoma_Piccaluga07_64genes
Table 5s. Genes over-expressed in PTCL/U vs. normal T-lymphocytes (corresponding to CD4+  CD8+ and HLA-DR+ elements)
